# MYOG (myogenin)

Organism: Homo sapiens
Source: TransmiR v3, literature

Activated microRNAs (6):
- hsa-mir-133a-1: PMID 22195016
- hsa-mir-1: PMID 18619954
- hsa-mir-133b: PMID 22195016
- hsa-mir-133a-2: PMID 22195016
- hsa-mir-133a: PMID 18619954
- hsa-mir-206: PMID 18619954
